Stat5a (signal transducer and activator of transcription 5A) (part 3 of 7)
Mus musculus, UniBind robust binding sites

Method: ChIP-seq peaks with a well-placed motif match, within 1000 bases of a transcription start site; from most of the collection's experiments

Genes with a site, most supported first, continued:
Dnajc27 Agmo Scfd1 ENSMUSG00000099250 ENSMUSG00000105145 ENSMUSG00000105398 Plek2 Arg2 Aldh6a1 Lin52 Galc Gm47439 Gm16087 Gtpbp4 Mir1896 H2bc8 H2ac8 ENSMUSG00000104771 Gm11343 Acot13 Tdp2 Sox4 Slc22a23 Rpp40 Fars2
Lyrm4 Gadd45g Gm37872 Caml Gm48357 Krabd5 4930525G20Rik Gm17108 Mrpl36 Msh3 Dhfr Serinc5 Arsb Gm47210 Tnpo1 Gm29341 Depdc1b ENSMUSG00000090358 Gm48321 Gnl3 Rnase4 Ang Ear-ps5 Zfhx2 Thtpa
ENSMUSG00000114820 Mphosph8 ENSMUSG00000086486 Cdadc1 Dleu2 Rcbtb2 Slc25a32 Dcaf13 Mrpl13 Sharpin Maf1 Gm26329 Mpst Rps19bp1 4930483J18Rik Aco2 Phf5a ENSMUSG00000116416 Pacsin2 Amigo2 Rhebl1 Krt83 Crebbp Gm42477 Gm9961
Med15 Gm49588 Ap2m1 Gm15743 Gsk3b Mir6540 Tfg Riox2 Crybg3 Hspa13 Mrpl39 ENSMUSG00000023809 Zfp946 Mlst8 Zfp598 Uqcc4 Antkmt Wdr24 Mettl26 Phf1 Gm50245 Rps18 Vps52 C4b Lta
Mir6974 Cdc5l B230354K17Rik Polh Abcc10 Gm20517 Bysl Med20 Tomm6 Tomm6os Treml2 ENSMUSG00000092908 Gm26124 Thumpd2 Srbd1 Gm4832 Ammecr1l Sft2d3 ENSMUSG00000091842 Spink6 ENSMUSG00000095541 Impa2 Kmt5b Tcirg1 Tbc1d10c
Ppp1ca 2010003K11Rik Map3k11 Pcnx3 Esrra Gpr137 Bad ENSMUSG00000076303 ENSMUSG00000117822 Tjp2 Tmem252 ENSMUSG00000076300 Sfxn3 Armh3 4930505N22Rik Trub1 Zfp950 Fam107b Gm37520 0610009E02Rik Coq4 Trub2 Ass1 Abl1 Aif1l
Pdcl Golga1 Gca Ift70a1 Mtch2 Psmc3 Gm13778 Slc35c1 4631405J19Rik Cat Nop10 Vps18 Ckmt1 Gabpb1 ENSMUSG00000098024 Ciao1 Tmem127 ENSMUSG00000103957 Anapc1 ENSMUSG00000082399 ENSMUSG00000085504 Xrn2 3300002I08Rik Gm15557 Rab5if
Ndrg3 Ift52 Tomm34 Zfp335os ENSMUSG00000093063 Snai1 Atp9a Polr3k Hltf Pik3ca Mfsd8 Gm38274 Supt20 Gm42842 Schip1 Trim2 Krtcap2 Flad1 Gabpb2 Gm16740 Setdb1 Tars2 ENSMUSG00000105610 H4c14 Gm42819
Sike1 Bcl2l15 Lrig2 Sass6 Cisd2 Gm33651 Gm43616 Pip4p2 Lyrm2 Dctn3 Dnajb5 Dcaf10 Abca1 Txn1 Rps6 Ube2uos Gpbp1l1 Akr1a1 Lao1 Akirin1 Rragc Gm12905 ENSMUSG00000083104 Cnksr1 Fuca1
Pla2g2f Capzb Vps13d Zfp984 Gm20707 ENSMUSG00000082140 Vamp3 Nol9 Tas1r1 Kmt2e Rint1 Mir1960 Nicol1 Gm15819 Snora26 Dancr Gm43416 Tfip11 Ppp1cc Clip1 Gm43797 Hcar2 Gm43661 Kmt5a Chchd2
Gnb2 Mospd3 ENSMUSG00000105408 Fbxo24 A430033K04Rik Fam220a Smim10l3 Mir7k Gm42791 5930430L01Rik Gm26738 Strip2 Mkln1 Mkln1os Exoc4 Gm1401 Prr15 Gng12 ENSMUSG00000053442 ENSMUSG00000079511 Ccdc142 Stambp Tex261 Gmcl1 Gm44036
ENSMUSG00000097462 Sumf1 Il17re Efcab12 ENSMUSG00000093105 Ndufa9 Zfp628 ENSMUSG00000109080 Zfp582 Zfp772 Zfp606 Ccdc9 Rabac1 Zfp574 Coq8b Mrps12 Sars2 E130208F15Rik Gm33989 Zfp715 Gm18256 Atf5 Nup62 Tbc1d17 Rras
Rpl13a Ruvbl2 Ftl1 Svip Gm44692 Crebzf Thrsp Relt P2ry2 Gm45344 Gm45399 Zfp143 Eif4g2 Psma1 Polr3e Rnf40 Cfap119 Cuzd1 Cttn Evi5l Gm44784 Adam9 ENSMUSG00000110148 Plpp5 Ppp1r3b
Gm45245 Zfp868 Fam32a ENSMUSG00000097000 Dnajb1 Mir27a Mir24-2 Mir23a Gm26532 Mir3074-2 Zfp791 Rpgrip1l Fto Nudt21 Ogfod1 ENSMUSG00000064494 Sntb2 Terf2 Mir7075 Dhodh Ddx19a Glg1 Wdr59 4933408N05Rik Gm15684
6030466F02Rik Map3k21 Gm10722 Fbxl12os Gm48069 Zfp809 4930517E14Rik Gm48814 A830035O19Rik Pts Gm47077 Dixdc1 ENSMUSG00000032048 Exph5 Cln6 Cgnl1 Atr 1700065D16Rik Faim Nck1 Mirlet7g Gm33564 Traip Ip6k1 4930535L15Rik
Wdr6 Dhx30 Dlec1 Gm47185 5730405O15Rik Nkap Gm9 Zbtb33 Hcfc1 Rpl10 Atp7a Maged2 ENSMUSG00000089132 Tcf24 4930444P10Rik Mcm3 Gm20587 Bag2 Gm16107 Satb2 Ppil3 Nif3l1 ENSMUSG00000102549 Erbb4 Smarcal1
Cnot9 Usp37 Rhbdd1 Sp140 Gigyf2 Gpr35 D2hgdh Nifk Dbi 3110009E18Rik Mgat5 ENSMUSG00000100257 Rbbp5 ENSMUSG00000096712 Gas5 Gm26224 Kifap3 Pfdn2 Nit1 Slamf1 Igsf9 Dusp23 Opn3 Chml Cep170
Parp1 Gm38293 Dusp10 1700056E22Rik Smyd2 ENSMUSG00000097845 Gm38037 Hbs1l Akap7 Wasf1 Cdc40 Sesn1 Scml4 Ccdc6 Gm26402 Gm47992 Med16 ENSMUSG00000095023 Mknk2 Sf3a2 Plekhj1 Sppl2b Map2k2 ENSMUSG00000112613 Gm48465
Gm48464 Actr6 Gm48126 Mrpl42 Cep290 Tmtc3 Bbs10 Rassf3 ENSMUSG00000040195 Dnajc14 Pold2 Ppp2ca ENSMUSG00000093006 Mfap3 Fam114a2 Sap30l 2010001A14Rik Gm12258 Tom1l2 Mapk7 Sack1g Borcs6 Kctd11 Pitpna Abr
Mir7653 Gm48462 Mrm1 Ints2 Vmp1 Smg8 Rnf43 Itga3 Pgap3 Msl1 Hspb9 Vps25 Rpl27 Brca1 Dusp3 Cfap97d1 Tmem101 Hexim2 Arf2 ENSMUSG00000087393 Map2k6 Nat9 Slc38a12 Sphk1 Snord1c
ENSMUSG00000085434 Dnah17 Aspscr1 Wdr45b ENSMUSG00000097627 Gm48558 Gm47799 Etv1 Zfp277 Stxbp6 Dlst ENSMUSG00000097071 ENSMUSG00000113747 Mir203 Tedc1 Zfp386 Gpr141b Trim27 ENSMUSG00000104997 Cmah ENSMUSG00000084788 Gm17083 Hivep1 Mir6943 Hnrnpk
Rmi1 ENSMUSG00000021557 ENSMUSG00000114526 Ctla2a Gm49391 Ptch1 Srd5a1 Nsun2 ENSMUSG00000113796 Zfp72 Gm31219 Mef2c Pde8b F2rl1 Gm8356 Zswim8 Kat6b Pde12 ENSMUSG00000096052 Mir7672 Tnnc1 Tspan14 Ptger2 Gm21010 Ero1a
Wdhd1 Gm49004 Or10g1 Oxa1l Prmt5 Cma1 Gpalpp1 Nufip1 Akap11 Elf1 Commd6 Uchl3 Fbxl3 Rbm26 Gm49179 Dnajc3 Osmr Gm34529 Gm18152 Cyrib Chrac1 Mroh1 Cpsf1 Tab1 Gm49421
Rrp7a Creld2 Alg12 4930578M01Rik Soat2 Espl1 Gm49479 Gm6332 Parn Cebpd Slc7a4 Hira Mrpl40 Dnajb11 Tbccd1 Gm49518 Atp13a4 ENSMUSG00000116581 Muc20 Cox17 ENSMUSG00000095464 Poglut1 Gm15713 Ccdc191 Qtrt2
Filip1l Gm25986 Rwdd2b Cryzl1 Tmprss2 Mpc1 Zfp983 ENSMUSG00000117070 Ndufb10 Jpt2 Mrpl28 Fam234a Bnip1 Uqcc2 Akap8 Zfp81 Zfp414 Zbtb22 Csnk2b Gpank1 Polr1has Polr1h ENSMUSG00000098082 Slc35b2 Nfya
Oard1 Gm20540 Chaf1a Dpp9 Rfx2 ENSMUSG00000073374 Dhx57 Msh6 Fbxo11 Foxn2 Mir1901 Aqp4 Polr2d Gm26533 Paip2 Gm50163 Gm50199 Ankhd1 Nr3c1 A930012L18Rik Mcc Prrc1 Bvht Mir122 ENSMUSG00000087838
Unc93b1 Gm50230 Ssh3 Rin1 Gm50315 Atl3 Snord22 Asrgl1 ENSMUSG00000024658 Fads2 Zng1 Gm54639 Gm50173 Pyroxd2 4930449E18Rik Fhip2a B230217O12Rik ENSMUSG00000053117 Cdnf Msantd7 Hspa14 Tmem141 ENSMUSG00000089597 Tor1a Fbxw2
Ttll11 Dpp4 Ifih1 Mettl5 Sestd1 Cwc22 Med19 Tmx2 Gm37220 Mfap1b Secisbp2l Lzts3 Ap5s1 Polr3f Dzank1 Gm14133 Zfp120 Sdcbp2 Tcf15 Acss2 Uqcc1 Acot8 Zswim3 ENSMUSG00000085618 Spata2
Aurka Cstf1 Fxr1 Gm43077 Naa15 Dclk1 Gm37776 Gfm1 Cct3 Tsacc Ubap2l Lysmd1 Scnm1 Gm15444 H3c15 Gphr Gja5 Pde4dip Ddx20 ENSMUSG00000089664 Ampd2 Sars1 Mettl14 ENSMUSG00000105233 ENSMUSG00000048652
Fubp1 Zranb2 ENSMUSG00000105834 Bach2 ENSMUSG00000094959 ENSMUSG00000095871 Mir5123 Prpf4 Cdc26 Rnf183 Tle1 Zdhhc21 Klhl9 Gm26566 ENSMUSG00000054351 ENSMUSG00000085710 Gm12731 Ttc39aos1 Stil Lrrc41 Uqcrh Mast2 Ipp Rps8 Gm26330
Snord55 Ebna1bp2 Cfap57 Ybx1 Gm37817 Zc3h12a Gm15906 Tmem234 Eif3i Zcchc17 Snrnp40 Taf12 Med18 Cep85 Mtfr1l Ldlrap1 Syf2 Miip Fv1 Fbxo6 Icmt Wrap73 Rer1 Morn1 Ssu72
Gm25982 Gm37090 Akap9 Ptpn12 Galnt11 ENSMUSG00000054116 Gm43611 Zfp512 ENSMUSG00000107211 Gm50482 Pisd Slc75a1 Ankrd17 Rassf6 Btc 5430416N02Rik ENSMUSG00000098793 Gm42690 Fbxw8 Nipsnap2 Ncf1 Rfc2 9030607J07Rik Mettl27 Tbl2
Dtx2 Ap1s1 Slc12a9 Pop7 9130604C24Rik Epo Arpc1a Sem1 Mdfic Met Bpgm Nup205 Creb3l2 Luc7l2 Epha1 Gimap5 Tra2a Pde1c Pyurf Tnip3 Retsat Elmod3 Tgoln1 Dctn1 Snrpg
Gm44418 Itpr1 Emc3 Fancd2 Zfp248 Foxj2 C1ra Smim10l1 Atf7ip Gm44140 Sox5 Cnot3 ENSMUSG00000085039 Rdh13 Ppp6r1 Gm44878 Zfp524 Fiz1 Gm36371 Gm45069 Tmem160 Snrpd2 Mir343 Tomm40 4732471J01Rik
ENSMUSG00000063623 Tbcb Polr2i Alkbh6 Hpn Zfp175 Mybpc2 Bcl2l12 ENSMUSG00000110350 Cyth2 Gm45444 Odad1 Prmt3 Cyfip1 1700011C11Rik Ticrr Ngrn Rccd1 Gdpd5 ENSMUSG00000109002 Rnf121 Syt9 ENSMUSG00000073867 Il4ra Zfp764
Prr14 Pycard Gm45205 Dhx32 Spef1l Sirt3 Psmd13 Ifitm3 Gatd1 Muc2 Gm38321 Naxd Ankrd10 Mir7238 Plekha2 Hgsnat Wrn Trmt9b Ankrd37 Wdr83 Wdr83os Lonp2 Cnep1r1 Mmp15 Tango6
Nfat5 Cog4 Sf3b3 Exosc6 Bcar1 Gse1 ENSMUSG00000074052 Cpne7 Alkbh8 Cep295 Zfp560 ENSMUSG00000110910 Yipf2 Timm29 Herpud2 Gm29642 Mir100hg Gm8707 Gm47204 Bcl9l Tmprss4 Pcsk7 Rnf214 Zpr1 Stoml1
Gm27255 5730403I07Rik Cdv3 Abhd14a Sema3b Uba7 Ccdc51 Tma7 Cnot10 Gm38642 Lyzl4 Fundc1 Usp11 Opn1mw Prkx Rrs1 Gm37138 Rpl7 Tfap2b Cox5b Mgat4a Tsga10 Gm26805 Map4k4 Gm16894
Ercc5 Kctd18 Als2 Tmbim1 Retreg2 Slc16a14 Ptma Cops7b Eif4e2 Fam174a B230216N24Rik Zcchc2 Gm7160 Dars1 6030442K20Rik Sox13 Ptprv Gm26642 Smg7 Rgs16 Qsox1 Cep350 ENSMUSG00000102833 Cop1 Zbtb37
Cenpl Slc19a2 Tiprl Creg1 Adamts4 Dcaf8 Gm7804 Sdccag8 H3f3a H3f3aos Pycr2 Gm37406 Kctd3 Nek2 Sertad4 Pcmt1 Stx11 Gm47710 Heca Tspyl4 Zbtb24 Qrsl1 Ccdc138 P4ha1 Itgb2
Rrp1 Arid3a Uqcr11 Rexo1 Ap3d1 Mir5615-1 ENSMUSG00000053603 Gna15 Aldh1l2 Washc4 Washc3 Scyl2 1500026H17Rik Slc25a3 Ube2n Kitl Pawr Csrp2 Rdh9 Ptges3 Atp5f1b Baz2a Coq10a Rnf41 Smarcc2
Mir8105 Cdk2 Cd63 Gm12735 Thoc5 Ogdh Ppia Gm11990 Peli1 Wwc1 Ccng1 Thg1l Sar1b Lypd8l B9d1 ENSMUSG00000060808 Hs3st3a1 Mir744 Adprm Sco1 Plscr3 Xaf1 Git1 Poldip2 Vma12
Rnf135 Cltc Srsf1 Gm11508 Tom1l1 Kat7 Gm11520 Lrrc3c Eif1 Nkiras2 Plekhh3 ENSMUSG00000065251 Nmt1 Mettl2 Dcaf7 Nherf1 H3f3b Srp68 Syngr2 Gm20708 Mrpl12 Pcyt2 Wdcp Ntsr2 Rsad2
6030469F06Rik Hectd1 Prorp Psma3 Six4 Gm39473 Rhoj Actn1 Erh Slc39a9 S2bpcox16 Synj2bp Gm17191 ENSMUSG00000091947 Zfp410 Gm47484 Acyp1 Golga5 Gm16084 Ccnk Gm15996 Gm47514 H2ac4 ENSMUSG00000106203 H4c1
Gm48746 ENSMUSG00000114665 Slc35b3 ENSMUSG00000096932 Tmem14c Tmem170b Ranbp9 Id4 Gm32834 Faf2 Gm47469 ENSMUSG00000114554 Fam151b Scamp1 Gcnt4 Naip2 LOC139441152 ENSMUSG00000072723 Gm26661 Kctd6 Rpl19-ps4 ENSMUSG00000098694 Usp54 Gm49616 Dcp1a
Bmpr1a Wapl Gm49124 Gm49150 Spata13 ENSMUSG00000098626 Rnaseh2b R3hcc1 Gm49293 Esd ENSMUSG00000088802 Abcc4 Tmtc4 Fbxo4 Ttc33 ENSMUSG00000087532 Slc1a3 Marchf6 ENSMUSG00000097232 Peg13 Zc3h3 Iqank1 Dgat1 Tst Enthd1
Grap2 Ep300 Polr3h Cyb5r3 5031439G07Rik Cdpf1 Hdac10 Twf1 Gm17546 4833422M21Rik Rapgef3 Tfcp2 Atf7 Nagpa Gm33155 Snai2 Abcc5 Eif2b5 Polr2h Tmem41a Il1rap Acap2 AV205837 Adprh Usf3
Cldnd1 Chmp2b Gm30726 Gm49591 Cct8 B130034C11Rik Ifngr2 B230307C23Rik ENSMUSG00000097874 Gm49959 Gm6712 Mir5125 Dusp1 Def6 BC004004 Zfp101 Tnf Aars2 Polr1c Yipf3 Cul7 Rrp36 Ppp2r5d Stap2 Uhrf1
Gm49909 Morn2 Sos1 4833418N02Rik Ston1 Mettl4 2700099C18Rik Gm28529 Epc1 Gm18763 Mir1948 Trappc8 ENSMUSG00000117504 Mocos Fhod3 ENSMUSG00000054745 Slc25a46 ENSMUSG00000092124 Fam53c Slc35a4 Apbb3 Wdr55 Dcp2 Spink13 Lman1
Cidea B430212C06Rik Smad4 Gm20544 Ark2n ENSMUSG00000056682 Slc14a1 Hsbp1l1 Coro1b Peli3 Sart1 ENSMUSG00000117959 Fibp Ap5b1 Mrpl49 Fau Atg2a Mir6991 Tex54 Mir6993 Lrrc10b Mrpl16 Ostf1 Nmrk1 Gm52981
Zfand5 Jak2 Minpp1 ENSMUSG00000098742 Fra10ac1 Pi4k2a Avpi1 Dclre1a Nhlrc2 Cacul1 Gm13219 Itih5 Rbm17 Nrarp Tor4a Tubb4b Tmem203 Fcna Brd3 Dync2i2 Zer1 Spout1 Pomt1 Sh2d3c ENSMUSG00000093138
Arpc5l ENSMUSG00000085357 Psmd14 Gm49462 ENSMUSG00000116244 Fastkd1 ENSMUSG00000085735 Atp5mc3 Dusp19 Calcrl Gm28635 ENSMUSG00000081730 Elf5 Arl14ep Arhgap11a Fam98b Tmem87a Ganc Tubgcp4 Ctdspl2 Mageb3 B2m Usp8 Stard7 ENSMUSG00000086637
Ubox5 Fastkd5 ENSMUSG00000089662 Cds2 Jag1 Tasp1 Zfp133-ps Sec23b Naa20 Napb Tm9sf4 Chmp4b Mmp24os1 Slpi Cd40 Ddx27 Pabpc4l Arhgef11 ENSMUSG00000093230 Slc25a44 Mex3a Gon4l S100a3 Snx27 Pogz
Mindy1 Prpf3 Gm26594 Ciart H2bc21 H2ac20 Gm38227 Rbm8a 6330549D23Rik Atp1a1 Gm43135 ENSMUSG00000105355 Lrif1 Gm12500 Gnai3 Prpf38b S1pr1 Gm9889 ENSMUSG00000057359 Mir760 ENSMUSG00000105057 Gm43286 Ostc ENSMUSG00000106313 Tet2
Dapp1 Rps20 Gm24016 Fam110b Nsmaf Otud6b Ccnc Pnrc1 Nol6 Galt Atosb Unc13b Slc25a51 Tex10 Mir3095 Snapc3 Usp1 Gm12709 Slc35d1 Dhcr24 Magoh Efcab14 Nasp Mutyh Toe1
Cdc20 Rlf Yrdc 1110065P20Rik Ptp4a2 ENSMUSG00000085002 Cda Szrd1 Spen Tmem82 Pik3cd Pex10 Mrpl20 Ube2j2 Gatad1 Orc5 6030443J06Rik Agap3 Dpp6 Selenoi Zfp513 Sepsecs Pgm2 Fryl Lnx1
Cep135 Mob1b Nup54 Slc10a6 Golga3 ENSMUSG00000086247 Pitpnb ENSMUSG00000099219 Gm27680 Gm43360 Kdm2b A930024E05Rik Mlxip Gm42651 Mrps17 Ywhag Polr2j Gm38082 Cnpy4 Taf6 Trappc14 6330418K02Rik Zfp68 Get4 Ints1
Mtif3 Flt1 Pomp Ubl3 2210417A02Rik Akr1b8 Trbv12-3 Gm44282 Gm44141 Zfp862-ps Herc6 Tcf7l1 Rtkn Tia1 Anxa4 Tpra1 Edem1 Rpusd3 Washc2 9530062K07Rik Wnk1 M6pr Cd69 Lockd Ldhb
Kras Gm15706 Itpr2 Sinhcaf Zfp579 Gm44973 Trim28 C5ar2 Ap2s1 Nkpd1 Pafah1b3 Snrpa Actmap Zfp607a Zfp780b Psmc4 Eid2b Zfp940 Gm26554 Cox6b1 Gapdhs Gpi1 ENSMUSG00000108333 2310002F09Rik Gm45442
Gm45212 Adamts17 Gm44668 Iqgap1 E230029C05Rik Uvrag Gm15635 Clpb Smpd1 Arfip2 ENSMUSG00000089847 Gm45799 1110004F10Rik ENSMUSG00000087621 Rps15a Dcun1d3 Sh2b1 Maz Gm44674 Lhpp Gm15582 Ifitm2 Gm45717 Hras Lrrc56
Ctsd Syt8 Nap1l4 Xab2 Pet100 Gm15816 Tti2 ENSMUSG00000054247 Tnks Acsl1 Cdkn2aip Upf1 Mmaa ENSMUSG00000097174 Gm26887 D8Ertd738e Gm45640 Crnde Amfr Bbs2 Ciapin1 Coq9 Elmo3 Slc7a6 Pkd1l3
Cfdp1 Cmc2 Cenpn 1700030J22Rik Ankrd11 2810013P06Rik Gm45781 Rab4a Ccsap Gm45890 Gm10715 Endod1 Panx1 Gm16568 Slc36a4 Mrpl4 Keap1 Ilf3 Stt3a ENSMUSG00000060380 Bace1 Fdxacb1 Cfap68 Idh3a Etfa
Snupn Csk Ints14 ENSMUSG00000095738 Kbtbd13 Oaz2 Ccpg1 Pierce2 ENSMUSG00000099094 Slc17a5 Senp6 Tfdp2 Zbtb38 Stag1 Gm5627 Wdr82 Gm37401 Lamb2 Usp19 Xirp1 Ano10 Ppp2r3d Dynlt3 Cul4b Aifm1
Mtmr1 Ophn1 Ercc6l Chmp1b2 Chm ENSMUSG00000079671 Gm29520 Mybl1 ENSMUSG00000104025 Cspp1 Rpl31 Gm29610 Hspd1 Hspe1 Fzd5 Gm28294 Gmppa Chpf Dock10 Ugt1a1 Hjurp Ndufa10 ENSMUSG00000100781 Mterf4 Gm28535
Bcl2 Dsel Epb41l5 Ctse Slc60a1 Ipo9 Uchl5 Gm29170 Shcbp1l Gm7412 Gm22357 Gm22489 Dars2 Tmco1 Ppox F11r Cd48 ENSMUSG00000103083 Kmo Gm26801 Gm5533 Bpnt1 Gm32250 Mthfd1l Mtrf1l
Lats1 Ltv1 Ccdc28a ENSMUSG00000096977 Perp Tbpl1 Gm40614 Cep57l1 Psap Vps26a Ado Rtkn2 Rpl19-ps2 Slc19a1 Krtap12-1 Pwp2 Cdc34 Midn Fam174c Klf16 Mob3a Izumo4 Lsm7 Chpt1 Gm34574
Gm18409 E2f7 Irak3 Gm48591 Rxylt1 Mon2 Slc26a10 Stat6 Myl6b Morc2a Tug1 4921536K21Rik Dusp18 Ewsr1 Rhbdd3 Ccdc117 Eldr Ppp3r1 Xpo1 Vrk2 ENSMUSG00000068314 Chac2 Bod1 Clint1 Canx
Hspa4 Carinh Anxa6 Gm5038 Guk1 Ulk2 ENSMUSG00000072847 Stx8 Cfap52 Tnfsf13os 2810408A11Rik Neurl4 Med11 Slc25a11 Rnf167 Zzef1 Cyb5d2 Taok1 Gm10277 Myo1d Tada2a Aatf Dhrs11 4930502E09Rik Coil
Mrpl27 Eme1 Sp2 Mir7235 Npepps Gm11592 Med1 Med24 Dnajc7 Ghdc Atp6v0a1 Psme3 Ftsj3 Psmc5 Snord104 Gm22711 ENSMUSG00000105884 Abca8b Kcnj16 BC006965 Armc7 Sumo2 Itgb4 Cant1 Eif4a3
Mir1932 Metrnl Dtnbos Fkbp1b 1700022H16Rik Rock2 Pdia6 Rrm2 Sh3yl1 Acp1 Gm7008 Mir1938 Ifrd1 Nubpl ENSMUSG00000064489 Ppp2r3c Nemf 5830428M24Rik Actr10 Ppm1a Gm11042 ENSMUSG00000113031 ENSMUSG00000112701 Psmc1 Setd3
Wars1 Wdr25 Mark3 Dync2i1 Gdi2 Tbce Yae1d1 Gm48778 Zkscan4 ENSMUSG00000105433 Dusp22 Serpinb6b Nedd9 Nol7 Gm33958 Jarid2 Tspan17 Zfp346 Fbp2 Slc35d2 Cdk20 ENSMUSG00000113696 Gm47890 Arb2a Smn1
ENSMUSG00000104214 Ccl28 ENSMUSG00000091114 Gm9602 ENSMUSG00000079379 Acox2 Slc4a7 Kcnk16 ENSMUSG00000114967 Polr3a Ppif Erc2 Prkcd Sfmbt1 Galnt15 Gm18811 Gm41148 Homez Pabpn1 Dhrs4 Mdp1 Sdr39u1 Parp4 Rcbtb1 Cab39l
Mtmr6 Gm47810 Hmbox1 Ints9 Zfp395 Nuggc Clu Gm38409 Kctd9 Cdca2 Rhobtb2 Slc39a14 Gm4251 Gm49165 Gm49164 Gm48955 Mtrf1 Rpl37 ENSMUSG00000098281 Rpl19-ps6 Myo10 Mtdh Gm48961 Rrm2b Med30
Has2os 9130401M01Rik Pvt1 ENSMUSG00000098998 Top1mt Nrbp2 Lgals1 Pla2g6 ENSMUSG00000080527 Poldip3 Rnu12 Ttll1 Nup50 Pim3 Endou Krt80 Slc61a1 ENSMUSG00000052414 Rogdi Gspt1 Mir1945 Ube2v2 Scarf2 Klhl24 Tra2b
Fetub Lrrc58 ENSMUSG00000093134 Atg3 ENSMUSG00000118485 Trmt10c Nit2 Cpox Gm49604 ENSMUSG00000116993 ENSMUSG00000116885 Sod1 A930006K02Rik Gm49626 Gm49625 Dnajc28 Rcan1 Rsph3a Gm1604a Psmb1 Tbp BC002059 ENSMUSG00000098164 Zfp13 Unkl
Ciao3 Pdxk-ps Ephx3 Pglyrp2 2310061I04Rik Gm16279 ENSMUSG00000092368 Trim26 Ppp1r11 Supt3 F630040K05Rik Rsph9 Cimip3 Unc5cl Satb1 Pot1b Lonp1 Catsperd Nudt12 Ndufv2 Spdyaos ENSMUSG00000117611 Ttc7 0610012D04Rik Rab18
Mpp7 Rbbp8 Mapre2 Srp19 Etf1 Pcdhgc4 Ap3s1 Adrb2 Gm9949 Txnl1 Nars1 Mppe1 Cep192 4930549G23Rik Nfatc1 Zfp236 Gm10524 Cyb5a Ppp6r3 Aldh3b2 Gstp1 Pcx Rbm4b Yif1a 4930481A15Rik
ENSMUSG00000098865 Fkbp2 Mta2 Psat1 Anxa1 Ptar1 Acta2 Gm50112 Tm9sf3 Gm16541 Hps1 Gm16244 Gm50323 Nolc1 Cuedc2 Sh3pxd2a ENSMUSG00000092966 Itprip Gm17490 Zmynd19 Cysrt1 Fut7 Med27 Pkn3 Fubp3
Prrc2b ENSMUSG00000086216 Cdk9 Psmb7 Rbm43 Gpd2 ENSMUSG00000091922 Nostrin Dync1i2 Zc3h15 Ptprj Kbtbd4 Ndufs3 ENSMUSG00000091037 Madd Nr1h3 Ddb2 Dgkz Mettl15 Eif2ak4 Dnajc17 Zfyve19 Exd1 Ccndbp1 Dtwd1
Fam227b Chchd5 ENSMUSG00000103532 Nop56 Idh3b Itpa Dnaaf9 Kif16b Pdrg1 Gm14224 Rpn2 Mroh8 Src Blcap Gm11455 Wfdc2 Slc35h1 Znfx1 Gnas E2f5 ENSMUSG00000048106 Nceh1 Mynn Mfn1 Jade1
Proser1 Exosc8 Alg5 Wwtr1 Tiparp Nmd3 Ctso Gm19439 Pbxip1 Snapin S100a13 S100a1 Tuft1 ENSMUSG00000085250 H2ac21 Gm20632 ENSMUSG00000087610 Pex11b Gm42957 Gm43121 Nras Trim33 Olfml3 Cttnbp2nl I830077J02Rik
Gstm1 Tmem167b 4930455H04Rik Usp53 ENSMUSG00000105550 Gm42567 Sh3glb1 Znhit6 Adgrl2 Bpnt2 Ints8 Virma Mdn1 ENSMUSG00000081592 ENSMUSG00000082008 Rusc2 Hint2 Ugcg Inip Gm11216 ENSMUSG00000087378 Focad Tusc1 Lrrc42 Ift25
4933424M12Rik Osbpl9 Gm12951 Ccdc17 Rnf220 Exo5 Ppt1 Macf1 ENSMUSG00000087307 Cdca8 Airim ENSMUSG00000070717 Sesn2 Rpa2 ENSMUSG00000081647 Stx12 Nudc Stmn1 ENSMUSG00000092812 Nipal3 ENSMUSG00000088179 Akr7a5 Slc66a1 Mfn2 2510039O18Rik
Cenps Gm13091 Gtpbp10 Gm29254 Hycc1 Smarcd3 1700096K18Rik Nom1 Tmem214 Lcorl ENSMUSG00000084108 Ociad1 Gm42599 ENSMUSG00000085657 Aasdh Cenpc1 Uba6 Scarb2 2010109A12Rik Ccni Zfp326 Dr1 Gm15792 Pus1 Gm42778
Coq5 Srsf9 ENSMUSG00000086849 Rnf34 Vps33a Zcchc8 Denr Rilpl1 Gm43034 Mir7228 Wbscr25 Styxl1 Mdh2 Mir721 Myl10 ENSMUSG00000029720 Lrch4 Mcm7 Psmg3 Gm26938 Eif3b Rnf216 Zkscan14 Cyp3a57 Rnf6
Pon3 St7 ENSMUSG00000098570 Opn1sw Tbxas1 Mkrn1 Gm10244 Ephb6 Tpk1 Rny3 Krabd3 Gm16630 Gm5111 Gm45021 Gm6559 Gars1 Nt5c3 Rpl19-ps9 ENSMUSG00000107440 Pole4 Nat8f3 1600020E01Rik Aak1 2610306M01Rik Zxdc
Gxylt2 Vhl ENSMUSG00000092625 Erc1 Cecr2 Apobec1 Gm26826 Gm43635 Tspan9 Arhgdib Gm23498 ENSMUSG00000085355 Eps8l1 Zfp787 Gm45841 ENSMUSG00000098900 Gm44698 Zfp109 Gm53033 Ceacam10 Sptbn4 Blvrb ENSMUSG00000087371 Spint2 ENSMUSG00000097509
Gm44818 Trpm4 Kcna7 Saa1 Gm44936 Mtmr10 ENSMUSG00000109021 Gm36633 2900076A07Rik Mesd Gm49493 Abhd17c Eed Picalm 2310010J17Rik Ankrd42 Gm37008 Trim12c Trim30c Cyb5r2 Usp47 Parva Itpripl2 Ubfd1 Ears2
Taok2 Cdipt Cdiptos Mylpf Tbc1d10b Zfp768 Prss8 Tacc2 Mgmt Drd4 Ccnd1 Mcoln1 Shcbp1 Gm45592 Vps36 Mrps31 Gm45453 Gins4 Brf2 Gm45267 Rps12-ps24 Ufsp2 Cfap96 Lrp2bp Slc25a4
Fbxo8 Cep44 Nat2 Tmem161a Uba52 Fkbp8 Pgpep1 Rpl18a Dda1 Zfp882 Med26 Large1 Mcm5 Nr3c2 Asf1b Gm10644 Itfg1 Phkb ENSMUSG00000046413 Irx3 ENSMUSG00000080613 Pdf Nqo1 Wwp2 Ist1
Vac14 Mbtps1 Taf1c Trappc2l Galns Spg7 Nup133 Gm11168 Birc2 Dpy19l1 Gm47772 Gm31871 Gm26787 Panx3 Mcam ENSMUSG00000097617 Hyou1 Slc37a4 BC049987 Fdx1 Tnfaip8l3 Hykk Cd276 ENSMUSG00000103486 B930092H01Rik
Gm44503 Dnaaf4 Msl2 Cep63 Anapc13 Parp3 Rrp9 Hyal1 Apeh Nicn1 Gm23034 Uqcrc1 Elp6 Als2cl Tmie Osbpl10 Tcaim Bcor Kdm6a Timp1 Elf4 Rap2c Snx12 Acsl4 Mid1
Cops5 Gm29107 Phf3 Prim2 1700001G17Rik Rab23 Gm37265 Uxs1 Gls Bmpr2 Ino80d Ino80dos Creb1 Pikfyve Zfand2b Glb1l Stk16 Tmem198 Gm28884 Armc9 ENSMUSG00000101328 Hes6 Gm28536 1810006J02Rik ENSMUSG00000054006
Serpinb12 Serpinb11 Tmem185b Tmem37 Cxcr4 ENSMUSG00000099959 Cdk18 Gm29629 Ppp1r15b Gm26616 Snrpe Cyb5r1 Rabif Gm26568 Zbtb41 Glrx2 Ro60 Rgs8 Gm37682 Cacybp 4933417C20Rik Rc3h1 Suco Pigc Gm38304
Gm18186 ENSMUSG00000102363 Mir6347 Ifi213 Exo1 ENSMUSG00000101746 Tlr5 Gm37849 Hhat Hsd11b1 Plekhg1 Rab32 Gm37299 LOC139637970 Slc18b1 Enpp3 Med23 Rnf146 Gm30698 Hint3 Calhm6 Lama4 Mfsd4b3-ps Amd1 Ddo
ENSMUSG00000111377 Hace1 Gm49339 Lilrb4b Lilrb4a Asf1a Pkib Mcu ENSMUSG00000071280 Kifbp ENSMUSG00000105203 Rhobtb1 A930033H14Rik Mif Krtap10-4 Icosl ENSMUSG00000111897 Tmem259 Csnk1g2 ENSMUSG00000083808 Thop1 Hmg20b Tektip1 Sirt6 AU041133
Gm37908 Ric8b Cry1 Ascl4 Ikbip Apaf1 Gm48880 Gm48882 ENSMUSG00000055108 Gm35722 Ppp1r12a Zdhhc17 Kcnc2 Slc16a7 Ddit3 ENSMUSG00000092384 LOC139637967 R3hdm2 Nab2 ENSMUSG00000087163 Cnpy2 Myl6 Tmem198b Gas2l1 Urgcp
ENSMUSG00000086839 Purb Tns3 B3gnt2 Zrsr1 Commd1 Commd1b Eml6 Gabrp Pttg1 Slu7 Pwwp2a Mgat4b Rmnd5b Jade2 Ube2b Gm12204 Slc36a1 G3bp1 Gjc2 Drc3 Fbxw10 Pik3r6 Mfsd6l Dvl2
Pld2 Derl2 Mis12 ENSMUSG00000105756 Haspin Cluh Pafah1b1 Nsrp1 Mir423 Eral1 Gm11421 Slfn10 Ap2b1 Brip1 Brip1os Tubd1 Rps6kb1 Nme2 Fam117a Gngt2 Ube2z Mrpl45 Rpl19 Klhl11 ENSMUSG00000064702
Ubtf Bloodlinc Eftud2 Dnaaf19 Map3k3 Cep112 Amz2 Erln Tmc6 Tha1 Cyth1 Sgsh Slc26a11 Itsn2 Gm3625 Trib2 ENSMUSG00000097580 Ahr Gm48236 Gm47868 Arl4a Arl4aos Gm15901 G2e3 1700031P21Rik
ENSMUSG00000064663 Brms1l Gm527 Tmx1 Hif1a Plekhh1 Exd2 Zc2hc1c Tmed10 Gm47819 Flvcr2 Tgfb3 Gm48008 Gm18624 Zc3h14 Ccdc88c Ifi27 Wdr20 ENSMUSG00000097081 2810029C07Rik ENSMUSG00000103898 Crip1 Gm35413 Inhba Trgj1
Gm47665 Gm53020 H2ac14-ps H2bc14 H2ac15 H2bc15 ENSMUSG00000105580 ENSMUSG00000104608 H2bc11 H2ac11 H4c4 H1f2 ENSMUSG00000086144 Serpinb1a Fam50b Gm49351 Dsp ENSMUSG00000103789 Smim13 Gfod1 Fgd3 Iars1 Cks2 Gm26651 Lman2
Gm48432 Tut7 ENSMUSG00000114354 Gm47902 Pcsk1 Glrx ENSMUSG00000089940 Gm48102 ENSMUSG00000114055 Ppwd1 Cenpk Rgs7bp Mir1904 ENSMUSG00000114656 Gm18945 Rtraf Kcnk5 Ecd Fam149b ENSMUSG00000099966 Ap3m1 Adk Dusp13b C130012C08Rik Slmap
Timm23 Parg Cdhr1 Fermt2 Cdkn3 Atg14 ENSMUSG00000115571 Gm49342 Pnp Trav15-1-dv6-1 Trav20 Haus4 Slc22a17 Ipo4 Xpo4 Phf11d Nup58 Mipep Mipepos Kpna3 ENSMUSG00000097997 ENSMUSG00000114446 9930012K11Rik Hr Nudt18
Dnajc15 Dgkh ENSMUSG00000115366 D130079A08Rik Ndfip2 Gpr18 Pcca Nadk2 Il7r Rai14 4930556M19Rik Stk3 ENSMUSG00000115811 Eif3e Zhx2 Tbc1d31 Zhx1 Gm29394 Atad2 Khdrbs3 4933427E11Rik Jrk Zfp707 ENSMUSG00000116120 ENSMUSG00000088128
Fbxl6 Slc39a4 Csf2rb2 Rac2 Gm10863 Tmem184b ENSMUSG00000103520 Tef Ccdc134 Gm49463 Samm50 Trmu Gm49548 Sco2 C230037L18Rik Rabl2 ENSMUSG00000116424 Gxylt1 Gm49173 Drc2 Tuba1b ENSMUSG00000116223 Gm49449 Bcdin3d Gpd1
Smagp Galnt6 Slc4a8 Zfp597 Ubald1 Anks3 Dexi Rsl1d1 2610020C07Rik Mapk1 Magef1 Gm49607 9230117E06Rik P3h2 Senp5 Dynlt2b Wdr5b Cstdc5 Gm15845 Cep97 ENSMUSG00000097876 ENSMUSG00000097896 4930453N24Rik Zfp654 Btg3
Gabpa Atp5pf Tiam1 Cbr3 Lca5l Zbtb21 Gm21926 Qki Gm50433 Zfp948 Zfp760 Kctd5 Pdpk1 Abca3 Tsr3 Gnptg Stub1 Gm49773 Ilrun Rpl10a Gm49889 Zfp870 Zfp563 Gm19412 Pfdn6
Wdr46 Lsm2 ENSMUSG00000073415 ENSMUSG00000096022 Abhd16a Atp6v1g2 Nfkbil1 Rnf39 Ubd Runx2 ENSMUSG00000073394 Tjap1 Klc4 Bicral Kat2b Rpl36 ENSMUSG00000097282 Myl12b Myl12a Ttc27 Heatr5b Gpatch11 Gm49984 Atl2 Cdkl4
Ppm1b ENSMUSG00000092097 Esco1 Hrh4 Gm50095 Ss18 Tpgs2 AW554918 Sap130 Lrrtm2 Gm15333 Spink5 Ldlrad4 2010010A06Rik Rbfa 4930445N18Rik Gm25005 Ndufs8 ENSMUSG00000117718 Zdhhc24 Brms1 Cfl1 Ovol1 ENSMUSG00000117861 Rela
Gm16538 Slc25a45 Pola2 Ppp1r14b Cox8a Plaat3 Zbtb3 Gm50139 Gm50324 Gm28935 ENSMUSG00000099757 Tle4 Gda Plpp6 Rpp30 Cpeb3 Slc35g1 Tbc1d12 Blnk Arhgap19 Cutc Cox15 Slf2 Pcgf6 Mxi1
Zdhhc6 Vti1a Eno4 ENSMUSG00000092655 Phyh Dhtkd1 ENSMUSG00000118578 Gata3 Vim ENSMUSG00000081619 Dnajc1 ENSMUSG00000091457 Hnmt Ehmt1 Nelfb Edf1 Inpp5e Med22 Rpl7a Gm23969 Mrps2 Rapgef1 Sptan1 Lrrc8a ENSMUSG00000100747
Gpr107 D330023K18Rik Mir2861 Mir3960 Gapvd1 Mrrf Rbm18 Dennd1a Rnd3 Gm13580 Ppig Haglr Prkra Nckap1 Zdhhc5 Pacsin3 Hsd17b12 Ttc17 Lmo2 Emc4 Cdin1 Gm13977 D330050G23Rik Pak6 Chp1
Stard9 Wdr76 Mfap1a Trim69 Shf Dut Cep152 Cops2 Itpripl1 Fahd2a Gm25703 Mrps26 4930473A02Rik Fermt1 Ndufaf5 Esf1 Snrpb2 Abhd12 Nsfl1c Mcts2 Bpifb4 5430405H02Rik Ctnnbl1 Neurl2 Gm11460
Prex1 Stau1 Zfp64 Taf4 4921531C22Rik Tpd52l2 Rgs19 Zfp704 Zfand1 Armc1 Mir7009 Nhlrc3 Rnf13 Miso1 Gm5847 Lxn Ppid Glrb Map9 Glmp Rit1 Gm8969 Rab13 Creb3l4 S100a14
Rfx5 Zfp687 ENSMUSG00000085956 H3c13 Chd1l Gm43075 Mab21l3 Slc22a15 Ppm1j Rnpc3 1700061I17Rik ENSMUSG00000104960 Egf Papss1 Spata1 ENSMUSG00000106515 ENSMUSG00000085027 ENSMUSG00000086071 4930480G23Rik Il11ra1 ENSMUSG00000096974 Kdm4c ENSMUSG00000093065 E130102H24Rik Cpt2
Ttc39a Faf1 Tal1 Rad54l Plk3 Ipo13 St3gal3 2610528J11Rik Mtf1 Stk40 Adprs AU040320 Smim12 Zfp362 Smpdl3b Gm13033 Sh3bgrl3 Srrm1 Ncmap Grhl3 Rcc2 Fbxo42 Cplane2 Gm13062 Mthfr
Lzic Nmnat1 ENSMUSG00000084807 Tnfrsf9 Rpl22 Faap20 Slc35e2 Atad3a Atad3aos Vwa1 Dvl1 9430015G10Rik Abcb1b Gm5106 Dmtf1 Gm52805 Cd36 ENSMUSG00000106269 Snhg26 ENSMUSG00000104190 Ppm1g Gpn1 ENSMUSG00000107142 Slc4a1ap Supt7l
Gm24003 Maea Slbp ENSMUSG00000106834 Htt Sh3tc1 5830416I19Rik Exoc1 Ythdc1 Mir1961 Septin11 Gm43173 ENSMUSG00000083700 Gm33370 Gm33100 Lin54 Mrps18c Helq Gm43511 Lrrc8b Tmem175 Gak ENSMUSG00000093479 Chek2 Hscb
